Organism: Rattus norvegicus
Source: Alliance of Genome Resources disease annotations
Evidence codes: IDA direct assay; IEA electronic annotation; IEP expression pattern

Associated genes (11):
- Apln (apelin): marker via orthology, IEA based on APLN (Hsa)
- Cyp2r1 (cytochrome P450, family 2, subfamily r, polypeptide 1): implicated via orthology, IEA based on CYP2R1 (Hsa)
- Edn1 (endothelin 1): implicated via orthology, IEA based on EDN1 (Hsa)
- Igf1 (insulin-like growth factor 1): marker, IEP PMID:8102103
- Igf1r (insulin-like growth factor 1 receptor): marker, IEP PMID:8102103
- Itgav (integrin subunit alpha V): implicated, IDA PMID:11922905
- Lmcd1 (LIM and cysteine-rich domains 1): marker via orthology, IEA based on LMCD1 (Hsa)
- Mdk (midkine): implicated, IDA PMID:10683378
- Pecam1 (platelet and endothelial cell adhesion molecule 1): implicated via orthology, IEA based on PECAM1 (Hsa)
- Phactr1 (phosphatase and actin regulator 1): implicated via orthology, IEA based on PHACTR1 (Hsa)
- Tnfrsf11b (TNF receptor superfamily member 11B): marker via orthology, IEA based on TNFRSF11B (Hsa)

Further genes annotated to more specific terms (17):
- Bche (butyrylcholinesterase)
- Cdh13 (cadherin 13)
- Cxcl10 (C-X-C motif chemokine ligand 10)
- Cxcr3 (C-X-C motif chemokine receptor 3)
- Hmox1 (heme oxygenase 1)
- Itgb2 (integrin subunit beta 2)
- Lox (lysyl oxidase)
- Mapk1 (mitogen activated protein kinase 1)
- Mbl2 (mannose binding lectin 2)
- Mmp7 (matrix metallopeptidase 7)
- Myc (MYC proto-oncogene, bHLH transcription factor)
- Npy5r (neuropeptide Y receptor Y5)
- Oaz1 (ornithine decarboxylase antizyme 1)
- Spp1 (secreted phosphoprotein 1)
- Tnf (tumor necrosis factor)
- Tp53 (tumor protein p53)
- Ucp3 (uncoupling protein 3)

Disease: coronary stenosis
Narrowing or constriction of a coronary artery.
Identifier: DOID:4248
Synonyms: coronary artery stenoses; coronary artery stenosis; coronary stenoses
Parent terms: is a coronary artery disease; is a Coronary Disease
Child terms with annotated genes: coronary restenosis (17)
